Organism: Bos taurus
Source: Gene Ontology annotations
Aspect: biological process
Evidence codes: IEA electronic annotation

Genes annotated directly (1):
- SLC39A13 (solute carrier family 39 member 13): involved in, IEA

Further genes annotated to more specific terms (67):
HOXA11, OSR1, ANXA6, OGN, RB1, ZNF516, GPLD1, ATF2, DYRK1B, HYAL3, FGFR3, DGAT2, CREB3L2, PGRMC2, EPYC, MUSTN1, SCX, BMPR2, NFIA, SOX9, SNX19, BMP4, NFIB, ADAMTS12, FGF4,
SULF2, NOTCH1, PKD1, CER1, BMPR1B, COMP, HMGA2, WNT2B, GDF5, EGR1, SULF1, ABHD15, TRIP11, FTO, SLC26A2, XBP1, NPPC, SNORC, OPTC, VPS13B, GPR82, LRP5, DDRGK1, ARID5B, PDGFRB,
WNT5B, COL11A2, COL2A1, HYAL2, ITGB8, NOG, CD44, HYAL1, CRIP1, HRAS, ACTA2, TGFB1, RARG, CD34, FGF2, AMELX, MEF2C

GO term: connective tissue development
The progression of a connective tissue over time, from its formation to the mature structure.
Identifier: GO:0061448
Parent terms: is a tissue development; is a animal gross anatomical part developmental process
Child terms with annotated genes: growth plate cartilage development (5); tendon development (3); cartilage development (48); adipose tissue development (12); prostate gland stromal morphogenesis (1); glomerular mesangium development (5)
